Organism: Sus scrofa
Source: Gene Ontology annotations
Aspect: molecular function
Evidence codes: IEA electronic annotation

Genes annotated directly (1):
- EPM2A: enables, IEA

Further genes annotated to more specific terms (10):
- IMPA1 (inositol monophosphatase 1)
- G6PC2 (glucose-6-phosphatase catalytic subunit 2)
- G6PC1 (glucose-6-phosphatase catalytic subunit 1)
- G6PC3 (glucose-6-phosphatase catalytic subunit 3)
- IMPA2 (inositol monophosphatase 2)
- PFKFB2 (6-phosphofructo-2-kinase/fructose-2,6-biphosphatase 2)
- TIGAR
- FBP2 (fructose-bisphosphatase 2)
- PFKFB1 (6-phosphofructo-2-kinase/fructose-2,6-biphosphatase 1)
- FBP1 (fructose-bisphosphatase 1)

GO term: carbohydrate phosphatase activity
Catalysis of the reaction: carbohydrate phosphate + H2O = carbohydrate + phosphate.
Identifier: GO:0019203
Parent terms: is a phosphatase activity
Child terms with annotated genes: sugar-phosphatase activity (10)
